Organism: Homo sapiens
Source: ChEA3 tissue library, cervix
Content: genes co-expressed with the factor in samples of this tissue

Co-expressed genes (300):
TAC1, LIMS4, DACT1, GEM, MEDAG, PLAAT5, SERTM1, HSPB2, HOXD13, AC026369.1, RBM24, LRCH2, FGF7, MSX2, COL1A2, RXFP1, GSC, COL14A1, PCDHGA3, RSPO1, B3GALNT2P1, HOXA13, AKAP19, TMEM132D, CTSK,
SFRP1, TMEM252, SPON2, NDN, PCDHGA12, PDZRN3, PTGER2, MTCL3, C1QTNF5, NLGN1, XG, DIXDC1, FAM162B, HEPH, GPNMB, LUM, DPP4, PCDHGB7, RSPO2, WT1, TMEFF1, SPHKAP, MMP2, NEFM, PCDHGB4,
LRFN5, CD248, METTL24, TMEM35A, COL24A1, FAP, BRINP1, RP11-578F21.10, DCN, GRIA3, PLPP4, GNA14, DCAF12L2, DOK5, PAMR1, PWWP3B, SNAP91, HYDIN2, CDO1, PDGFD, HOXD12, VAT1L, WNT2, STON1, COL6A3,
AMOT, CORO2B, CALD1, RNF144A, TMOD1, TCEAL7, PCDHA6, TMEM204, TENM4, H2BW2, CTSO, SNX9, SELENOP, EMILIN1, MMP23A, CYS1, FRZB, TPST1, OLFML3, PCDHB5, CHRM2, TSHZ3, SGIP1, TCEAL5, PRRX1,
TMSB15A, CNRIP1, LRRC17, KCND2, ASCL1, MITF, C1S, ALDH1A2, CTHRC1, MYZAP, KCNK2, ADCY8, TCEAL2, RET, AC009237.2, ACSS3, CPXM1, COL21A1, CATSPERT, KIAA1755, LRRN1, MXRA8, C14orf132, ADAM33, CYBRD1,
PCDHA3, TMEM200A, CEMIP, NIPAL2, TMEM215, PCDHB3, ABCA6, SLC7A8, EFEMP2, TIMP2, HSD17B14, APPL2, HPSE2, SPOCK1, EDA2R, SPATA18, CSRNP3, HAND2, MAPK10, ADAMTS7, MAGEH1, MGP, FIBIN, NAP1L3, PCDHGA11,
ANGPTL2, FAM90A20, PKIG, FNDC4, GTF2IP4, THBS2, STMN2, PTN, PKD2, TACR3, NR2F2, LOC100421166, EPS8, PCDHB7, MAGED4, PCDHGA2, HFM1, LRRN4CL, GTF2A1L, CDH13, COL6A2, RP11-798K23.5, MICU3, ST8SIA2, ANK2,
HSPB6, SGCD, BCL2L10, MAP1A, ISLR, SLC2A10, MAGED4B, FMOD, KANK2, CDH11, GPRASP2, RHOQ, FAM131B, TEK, PCDHGB3, DIRC1, PRSS35, MMP16, MAP1B, PCDHGB2, PCDHGA4, VIM, GPC6, ASTN1, PALLD,
MDK, POMC, EIF2AP4, PAM, CCDC178, EVA1B, PRR16, C1R, ITM2B, ALDH1A1, TRPA1, MOXD1, ZNF454, WBP1L, ZEB1, C1QL2, DNAI3, ABCA9, LPAR1, SERPINF1, MAN1A1, MFAP4, TMEM150C, TWIST2, GNG8,
COL6A1, ARHGAP24, ZIM2, ADGRL4, PROS1, CLDN11, USP9YP21, PURG, RAB23, MFAP5, TBC1D3E, CLIP3, HS3ST5, LL0XNC01-240C2.1, ZNF502, GREM1, SERPING1, ZNF804A, THY1, RBMXP4, AEBP1, AXIN2, PCDHA7, MIMS2, ARMCX1,
RP11-703I16.3, MCHR1, PLXDC2, ADAMTS1, NPR2, TSHZ1, UBL3, LTBP2, PTGFR, SERP2, MSTN, PNMA8B, RAB9B, RCAN2, DACH1, NR0B1, PTGDR, KIF3C, RP11-137N23.1, XPNPEP2, FBLN1, PTGES3P1, PBXIP1, CTD-3018O17.5, MEGF10,
SALL1, RND3, ZNF521, CLIC4, SLC2A12, MAF, ZMAT4, FOXO1, IRS1, POSTN, PCDH10, GOLGA6L5P, CTTNBP2, MFGE8, KIDINS220, TCF4, PDGFRA, IL17RD, SNCAIP, AGTR1, TSPYL5, BEX4, PCDHA2, RASL12, SRPX2

Transcription factor: EVX2 (even-skipped homeobox 2)
